# Xbp1 (X-box binding protein 1)

Organism: Mus musculus
Source: TransmiR v3, literature

Activated microRNAs (1):
- mmu-mir-148a: PMID 27055562
